# PD129238

Organism: Homo sapiens
Source: Probes & Drugs

Targets (7):
- MAPK14 (mitogen-activated protein kinase 14): biochemical pActivity 4.87; cellular pActivity 6.1
- MAPK12 (mitogen-activated protein kinase 12): biochemical pActivity 4.87; cellular pActivity 6.1
- MAPK13 (mitogen-activated protein kinase 13): biochemical pActivity 4.87; cellular pActivity 6.1
- MAPK11 (mitogen-activated protein kinase 11): biochemical pActivity 4.87; cellular pActivity 6.1
- SRC (SRC proto-oncogene, non-receptor tyrosine kinase): biochemical pActivity 5.4
- MAP3K8 (mitogen-activated protein kinase kinase kinase 8): biochemical pActivity 8.7
- MAP2K1 (mitogen-activated protein kinase kinase 1): biochemical pActivity 6.2
